Disease: primary ciliary dyskinesia 46
Species: Homo sapiens
Database: Alliance of Genome Resources disease annotations
Description: A primary ciliary dyskinesia characterized by recurrent sinus and respiratory infections, with reduced pulmonary function and uncoordinated beating of respiratory cilia that has material basis in homozygous mutation in the STK36 gene on chromosome 2q35. Situs abnormalities have not been reported.
Identifier: DOID:0070758
Synonyms: CILD46; STK36-related condition
Parent terms: is a autosomal recessive disease; is a primary ciliary dyskinesia
Evidence codes: IAGP association of genotype and phenotype

Associated genes (1):
- STK36 (serine/threonine kinase 36): implicated, IAGP
